Organism: Homo sapiens
Source: Harmonizome dataset TargetScan Predicted Nonconserved microRNA Targets
Set type: microRNA
Association: target gene-microRNA associations predicted using nonconserved miRNA seed sequences
Measurement: association by computational motif search

Genes (186):
EEF1E1, CTDSPL2, ODAM, BTC, AGAP5, AGAP9, PDCD1LG2, NKTR, AUH, KIAA1143, ZNF501, PSMA8, ATP2B1, VPS13C, DIRAS2, PHF20L1, LCORL, CLASP2, ADGB, MYBL1, FRS2, VCF1, ZNF84, RPEL1, ATP5MC3,
GABRG2, DPH3, BBS9, DTL, PLIN2, DCTN4, USP51, PDE1A, ODF2L, GPT2, CROT, PAICS, CYSLTR2, HNRNPLL, KLF8, FBXO4, GALR1, SNRPB2, EPHA7, LANCL3, PLS1, CD302, COG6, MYRIP, RFFL,
LY75-CD302, PRKAA1, MCMDC2, LAMB3, PABPC4L, POF1B, HSP90AA1, CDIN1, HERPUD2, ERG, FGF1, CLN5, SRD5A2, TPM3, F9, BMX, FIGNL1, NCAPG, PER3, ZNF554, SKP1, ESRP1, SAA2, DTD2, RD3,
SOCS5, BOD1, ACSS1, IGSF1, DEPDC1B, MRPL30, AATF, PSIP1, TBC1D23, POU4F2, ANAPC7, FNBP1L, ARMCX3, MBLAC2, MED31, DZIP3, PCMTD1, OCIAD1, SMC1B, ZNF449, SKP2, CNGB3, ADPRH, C10orf90, PLEKHG7,
LARP1B, RBM43, ZNF3, EEA1, BTBD1, UST, ADTRP, ZNF90, CENPS, PDE11A, ZNF839, HMGN5, HSPA9, CNOT8, KRT27, SP100, ST3GAL6, ENOPH1, CSRP3, NFE2L2, MDC1, SOCS4, MORF4L1, HSPH1, BRD8,
PRH2, SLITRK1, PKIA, USH2A, CAVIN1, ABRA, NPL, WDR77, STRADB, CUL3, NDUFAF7, APPL1, H2AZ2, GPLD1, HNRNPU, ZWILCH, ADA2, SLC35G1, SYPL2, ILF3, KPNA4, CXCL17, SYNGR2, CLVS1, NAP1L2,
BDP1, HSDL2, GSAP, TMEM63B, TTPA, RNF32, ZNF236, LZTFL1, C3orf52, UBR2, EDEM3, MLH3, ATP6V1E2, LIMCH1, EPHA3, CKAP2, GALK2, UBE3B, PIK3R1, TANGO6, NRG1, ZNF302, UTY, EPOR, ITGB1,
ZNF181, AMOT, AGPAT5, ZNF12, COLEC12, TGM2, BHMT2, SUSD6, STK38L, ZNF737, SASH1

Gene set: hsa-miR-4661-5p
Link: http://www.targetscan.org/cgi-bin/targetscan/vert_70/targetscan.cgi?mirg=hsa-miR-4661-5p
